Organism: Homo sapiens
Source: Enrichr library BioPlex 2017
Set type: proteins that physically interact with the named protein or belong to its complex
Resource: http://bioplex.hms.harvard.edu/

Genes (11):
PCDHGB1, SLC39A12, RHPN1, CEACAM21, FCGRT, TNFSF8, TMX1, CD1B, CDC50B, RAET1E, VCAM1

Gene set: PODXL2
